Organism: Mus musculus
Source: miEAA, GO Annotations indirect mature

microRNAs (1):
mmu-miR-223-3p

microRNA set: gastric acid secretion (GO:0001696)
